UDP-glucose transmembrane transporter activity
Mus musculus, Gene Ontology annotations

Enables the transfer of a UDP-glucose from one side of a membrane to the other. UDP-glucose is a substance composed of glucose in glycosidic linkage with uridine diphosphate.

Identifier: GO:0005460
Parent terms: is a pyrimidine nucleotide-sugar transmembrane transporter activity
Aspect: molecular function
Evidence codes: IBA biological aspect of ancestor; IDA direct assay; IEA electronic annotation; ISO sequence orthology

Genes annotated directly (2):
- Slc35b1 (solute carrier family 35, member B1): enables, IBA
- Slc35d3 (solute carrier family 35, member D3): enables, IDA PMID:34269178; IEA; ISO
